Organism: Bos taurus
Source: Gene Ontology annotations
Aspect: molecular function
Evidence codes: IEA electronic annotation

Genes annotated directly (1):
- PIKFYVE (phosphoinositide kinase, FYVE-type zinc finger containing): enables, IEA

GO term: 1-phosphatidylinositol-3-phosphate 5-kinase activity
Catalysis of the reaction: a 1-phosphatidyl-1D-myo-inositol 3-phosphate + ATP = a 1-phosphatidyl-1D-myo-inositol 3,5-bisphosphate + ADP + H+.
Identifier: GO:0000285
Synonyms: phosphatidylinositol-3-phosphate 5-kinase activity
Parent terms: is a phosphatidylinositol kinase activity
